UNC5C (Homo sapiens): relations recorded in curated interaction databases

UNC5C interacts with ACE2 (BioGRID) [PMID 34709727]; APEX1 (BioGRID) [PMID 28986522]; ARL4C (BioGRID) [PMID 35844135]; ATG9A (BioGRID) [PMID 34369648]; B3GAT1 (BioGRID) [PMID 34079125]; CAV1 (BioGRID) [PMID 34079125]; DAPK1 (BIND/BioGRID/HPRD) [PMID 15729359]; DPP4 (BioGRID) [PMID 34709727]; GJA1 (BioGRID) [PMID 34079125]; GJD3 (BioGRID) [PMID 34079125]; KCNJ2 (IntAct) [PMID 32541000]; KRAS (BioGRID) [PMID 34079125]; MKRN2 (BioGRID) [PMID 32460013]; NPM1 (BioGRID) [PMID 23402259]; NR3C1 (BioGRID) [PMID 31182584]; NTN1 (IntAct/DIP/HPRD) [PMID 12810718, 18719102]; NTRK1 (BioGRID) [PMID 25921289]; PTPRA (BioGRID) [PMID 32062451]; RAB11A (BioGRID) [PMID 34079125]; RAB35 (BioGRID) [PMID 34079125]; RAB5A (BioGRID) [PMID 34079125]; RARA (BioGRID) [PMID 23402259]; RHOB (BioGRID) [PMID 34079125]; STX6 (BioGRID) [PMID 34079125]; TACSTD2 (BioGRID) [PMID 33961781].
UNC5C interacts with TMEM17 (IntAct/BioGRID) [PMID 26638075]; TMPRSS11B (BioGRID) [PMID 34709727]; TMPRSS4 (BioGRID) [PMID 34709727]; TUBB3 (IntAct) [PMID 28483977].